GO term: leukemia inhibitory factor signaling pathway
Species: Rattus norvegicus
Database: Gene Ontology annotations
Description: The series of molecular signals initiated by the binding of a leukemia inhibitory factor to its receptor on the surface of a target cell, and ending with the regulation of a downstream cellular process, e.g. transcription.
Identifier: GO:0048861
Synonyms: leukemia inhibitory factor signalling pathway
Parent terms: is a enzyme-linked receptor protein signaling pathway
Aspect: biological process
Evidence codes: IBA biological aspect of ancestor; IEA electronic annotation; IMP mutant phenotype; ISO sequence orthology

Genes annotated directly (8):
- Jak1 (Janus kinase 1): involved in, IEA; ISO
- Stat3 (signal transducer and activator of transcription 3): involved in, IEA; ISO
- Hesx1 (HESX homeobox 1): acts upstream of or within, ISO
- Lifr (LIF receptor subunit alpha): involved in, ISO
- Il6st (interleukin 6 cytokine family signal transducer): involved in, ISO
- Lif (LIF, interleukin 6 family cytokine): involved in, IBA; ISO
- Ctf1 (cardiotrophin 1): involved in, IMP PMID:15623435
- Jak2 (Janus kinase 2): involved in, IEA; ISO
